Disease: neurodevelopmental disorder with hypotonia, feeding difficulties, facial dysmorphism, and brain abnormalities
Species: Homo sapiens
Database: GenCC gene-disease validity submissions
Identifier: MONDO:0971043

Genes (1):
- WBP4 (WW domain binding protein 4): moderate (autosomal recessive, G2P) PMID:37963460
